Organism: Homo sapiens
Source: DisGeNET, all sources
Class: Disease or Syndrome

Score 0.1 to 0.3 (2):
AMH, FMR1

Score below 0.1, mostly text-mined (41):
- BRD2 (bromodomain containing 2)
- OPRD1 (opioid receptor delta 1)
- TP53INP2 (tumor protein p53 inducible nuclear protein 2)
- CCN2 (cellular communication network factor 2)
- ESR1 (estrogen receptor 1)
- FSHR (follicle stimulating hormone receptor)
- GDF9 (growth differentiation factor 9)
- SLCO2A1 (solute carrier organic anion transporter family member 2A1)
- ABO (ABO, alpha 1-3-N-acetylgalactosaminyltransferase and alpha 1-3-galactosyltransferase)
- AGRP (agouti related neuropeptide)
- AR (androgen receptor)
- BRCA1 (BRCA1 DNA repair associated)
- CRP (C-reactive protein)
- DIAPH2 (diaphanous related formin 2)
- F9 (coagulation factor IX)
- FDPS (farnesyl diphosphate synthase)
- FES (FES proto-oncogene, tyrosine kinase)
- FOXC1 (forkhead box C1)
- NR5A1 (nuclear receptor subfamily 5 group A member 1)
- IGF1 (insulin like growth factor 1)
- IGF2 (insulin like growth factor 2)
- IGF2R (insulin like growth factor 2 receptor)
- LHCGR (luteinizing hormone/choriogonadotropin receptor)
- SERPINF1 (serpin family F member 1)
- PTGS2 (prostaglandin-endoperoxide synthase 2)
- CCL2 (C-C motif chemokine ligand 2)
- TP53 (tumor protein p53)
- SOCS2 (suppressor of cytokine signaling 2)
- ARTN (artemin)
- MFN2 (mitofusin 2)
- RBM12 (RNA binding motif protein 12)
- FSTL3 (follistatin like 3)
- GREM1 (gremlin 1, DAN family BMP antagonist)
- FOXP3 (forkhead box P3)
- CXXC5 (CXXC finger protein 5)
- EIF4ENIF1 (eukaryotic translation initiation factor 4E nuclear import factor 1)
- PNPLA2 (patatin like domain 2, triacylglycerol lipase)
- LGR6 (leucine rich repeat containing G protein-coupled receptor 6)
- POF1B (POF1B actin binding protein)
- MIR106A (microRNA 106a)
- MIR22 (microRNA 22)

Disease: Diminished ovarian reserve
UMLS: C3839507
